# X-linked thrombocytopenia with beta-thalassemia

Organism: Saccharomyces cerevisiae S288C
Source: Alliance of Genome Resources disease annotations
Evidence codes: IEA electronic annotation

A hematopoietic system disease characterized by variable thrombocytopenia, hemolytic anemia, splenomegaly, and abnormalities in hemoglobin chain synthesis resulting in imbalance between the alpha and beta chains that has material basis in homozygous or hemizygous missense mutation in the DNA binding domain of the GATA1 gene on chromosome Xp11.23.

Associated genes (2):
- GAT1 (Gat1p): implicated via orthology, IEA based on GATA1 (Hsa)
- GZF3 (Gzf3p): implicated via orthology, IEA based on GATA1 (Hsa)

Identifier: DOID:0111767
Synonyms: beta-thalassemia-X-linked thrombocytopenia syndrome; thrombocytopenia, platelet dysfunction, hemolysis, and imbalanced globin synthesis; XLTT
Parent terms: is a X-linked recessive disease; is a beta thalassemia; is a thrombocytopenia; is a Hemolysis
